# fructose 1,6-bisphosphate metabolic process

Organism: Bos taurus
Source: Gene Ontology annotations
Aspect: biological process
Evidence codes: IBA biological aspect of ancestor; IEA electronic annotation; ISS sequence or structural similarity

The chemical reactions and pathways involving fructose 1,6-bisphosphate, also known as FBP. The D enantiomer is a metabolic intermediate in glycolysis and gluconeogenesis.

Genes annotated directly (4):
- ALDOB (aldolase, fructose-bisphosphate B): involved in, IBA; IEA
- PFKL (phosphofructokinase, liver type): involved in, ISS; IBA; IEA
- PFKM (phosphofructokinase, muscle): involved in, IBA
- PFKP (phosphofructokinase, platelet): involved in, IBA

Identifier: GO:0030388
Synonyms: fructose 1,6-bisphosphate metabolism
Parent terms: is a organophosphate metabolic process; is a carbohydrate derivative metabolic process
